Organism: Mus musculus
Source: Mouse Genome Informatics, Mammalian Phenotype annotations of single-gene genotypes

Genes whose perturbation gives this phenotype (4):
- Abcb5 (ATP-binding cassette, sub-family B member 5): Abcb5<tm1.2Nyf>/Abcb5<tm1.2Nyf> PMID:25030174
- Bnc1 (basonuclin zinc finger protein 1): Bnc1<tm1.1Tsen>/Bnc1<tm1.1Tsen> PMID:17971852
- Lgr4 (leucine-rich repeat-containing G protein-coupled receptor 4): Lgr4<Gt(LST020)Byg>/Lgr4<Gt(LST020)Byg> PMID:18424556
- Zeb1 (zinc finger E-box binding homeobox 1): Zeb1<tm1Yhi>/Zeb1<tm1Yhi> PMID:18436818

Phenotype: cornea epithelium hypoplasia
decrease in the number of normal cells in normal arrangement in the corneal epithelium, typically resulting in decreased size
Identifier: MP:0020858
Synonyms: corneal epithelium hypoplasia; hypoplastic corneal epithelium
Parent terms: is a abnormal cornea epithelium morphology
